Infertility, Male
Homo sapiens, Harmonizome dataset GAD Gene-Disease Associations

Association: gene-disease associations curated from genetic association studies
Measurement: genetic association by data aggregation from genome-wide association and other genetic association studies

Genes (50):
- FSHB (follicle stimulating hormone subunit beta)
- CRACR2A (calcium release activated channel regulator 2A)
- SPATA17 (spermatogenesis associated 17)
- TNF (tumor necrosis factor)
- MTRR (5-methyltetrahydrofolate-homocysteine methyltransferase reductase)
- USP9Y (ubiquitin specific peptidase 9 Y-linked)
- FSHR (follicle stimulating hormone receptor)
- TNP2 (transition protein 2)
- GSTP1 (glutathione S-transferase pi 1)
- MTHFR (methylenetetrahydrofolate reductase)
- SERPINA5 (serpin family A member 5)
- IL6 (interleukin 6)
- ESR1 (estrogen receptor 1)
- NR5A1 (nuclear receptor subfamily 5 group A member 1)
- TSSK4 (testis specific serine kinase 4)
- GRAP (GRB2 related adaptor protein)
- PRM2 (protamine 2)
- USP26 (ubiquitin specific peptidase 26)
- PDE3A (phosphodiesterase 3A)
- GSTT1 (glutathione S-transferase theta 1)
- YBX2 (Y-box binding protein 2)
- CFTR (CF transmembrane conductance regulator)
- PRM1 (protamine 1)
- CASP8 (caspase 8)
- GSTM1 (glutathione S-transferase mu 1)
- FASLG (Fas ligand)
- CYP19A1 (cytochrome P450 family 19 subfamily A member 1)
- POLG (DNA polymerase gamma, catalytic subunit)
- TSPY1 (testis specific protein Y-linked 1)
- HFE (homeostatic iron regulator)
- PRM3 (protamine 3)
- CYP1A1 (cytochrome P450 family 1 subfamily A member 1)
- FKBPL (FKBP prolyl isomerase like)
- TNP1 (transition protein 1)
- NOS3 (nitric oxide synthase 3)
- CRISP2 (cysteine rich secretory protein 2)
- CCNA1 (cyclin A1)
- AURKC (aurora kinase C)
- COL1A1 (collagen type I alpha 1 chain)
- SHBG (sex hormone binding globulin)
- IZUMO1 (izumo sperm-oocyte fusion 1)
- NRIP1 (nuclear receptor interacting protein 1)
- UBE2B (ubiquitin conjugating enzyme E2 B)
- DAZL (deleted in azoospermia like)
- TGFB1 (transforming growth factor beta 1)
- FAS (Fas cell surface death receptor)
- EPPIN (epididymal peptidase inhibitor)
- AR (androgen receptor)
- XPC (XPC complex subunit, DNA damage recognition and repair factor)
- ESR2 (estrogen receptor 2)
